Organism: Drosophila melanogaster
Source: Gene Ontology annotations
Aspect: molecular function
Evidence codes: IPI physical interaction

Genes annotated directly (2):
- Sbf (SET domain binding factor): enables, IPI with Pi3K68D PMID:22648168
- Rab21 (Rab21): enables, IPI with Pi3K68D PMID:22648168

GO term: phosphatidylinositol 3-kinase catalytic subunit binding
Binding to the catalytic subunit of a phosphatidylinositol 3-kinase. The catalytic subunit catalyzes the addition of a phosphate group to an inositol lipid at the 3' position of the inositol ring.
Identifier: GO:0036313
Synonyms: PI3K catalytic subunit binding
Parent terms: is a kinase binding; is a phosphatidylinositol 3-kinase binding
